# eukaryotic 43S preinitiation complex

Organism: Aspergillus nidulans FGSC A4
Source: Gene Ontology annotations
Aspect: cellular component
Evidence codes: IBA biological aspect of ancestor; IEA electronic annotation

A protein complex composed of the 40S ribosomal subunit plus eIF1, eIF1A, eIF3, eIF5, and eIF2-GTP-bound methionyl-initiator methionine tRNA.

Genes annotated directly (2):
- AN1270: part of, IBA; IEA
- ANIA_04742 (translation initiation factor eIF1): part of, IBA

Genes annotated directly: part of, IEA (12):
AN3055, AN4259, AN5954, AN7540, ANIA_10182, hcr1, int6, nip1, prt1, tif32, tif34, tif35

Identifier: GO:0016282
Synonyms: eukaryotic 43S pre-initiation complex
Parent terms: is a cytosolic translation preinitiation complex
